# macropinocytic cup

Organism: Drosophila melanogaster
Source: Gene Ontology annotations
Aspect: cellular component
Evidence codes: IDA direct assay

A cell projection that forms at the site of macropinocytosis, a form of endocytosis that results in the uptake of relatively large amounts of extracellular fluid. The macropinocytic cup membrane selectively excludes certain proteins, such as H36 or PM4C4 in Dictyostelium, and the underlying cytoskeleton is enriched in F-actin and coronin.

Genes annotated directly (1):
- CG32066 (uncharacterized protein): is active in, IDA PMID:39453414

Identifier: GO:0070685
Synonyms: crown
Parent terms: is a plasma membrane bounded cell projection
